G protein-coupled glutamate receptor signaling pathway (GO:0007216)
Homo sapiens, miEAA, GO Annotations indirect mature

microRNAs (153):
hsa-miR-1185-2-3p, hsa-miR-1185-1-3p, hsa-miR-411-5p, hsa-miR-4279, hsa-miR-1238-3p, hsa-miR-5011-5p, hsa-miR-4659b-3p, hsa-miR-375-3p, hsa-miR-150-5p, hsa-miR-6728-3p, hsa-miR-129-5p, hsa-miR-6889-3p, hsa-miR-548ad-5p, hsa-miR-151a-3p, hsa-miR-93-3p, hsa-miR-1277-5p, hsa-miR-5196-3p, hsa-miR-582-3p, hsa-miR-6749-3p, hsa-miR-510-3p, hsa-miR-4438, hsa-miR-548bb-5p, hsa-miR-493-5p, hsa-miR-617, hsa-miR-6748-3p,
hsa-miR-548aq-5p, hsa-miR-548o-5p, hsa-miR-6881-3p, hsa-miR-3140-3p, hsa-miR-761, hsa-miR-4719, hsa-miR-485-3p, hsa-miR-6780a-3p, hsa-miR-34a-5p, hsa-miR-484, hsa-miR-1281, hsa-miR-5193, hsa-miR-4513, hsa-miR-8064, hsa-miR-3177-5p, hsa-miR-548as-5p, hsa-miR-144-3p, hsa-miR-548a-5p, hsa-miR-4778-3p, hsa-miR-6747-3p, hsa-miR-4272, hsa-miR-6727-3p, hsa-miR-6504-3p, hsa-miR-5581-3p, hsa-miR-548ar-5p,
hsa-miR-487b-3p, hsa-miR-5007-5p, hsa-miR-548am-5p, hsa-miR-4659a-3p, hsa-miR-34c-5p, hsa-miR-6773-3p, hsa-miR-6792-3p, hsa-miR-6860, hsa-miR-3945, hsa-miR-6071, hsa-miR-4505, hsa-miR-335-5p, hsa-miR-548ab, hsa-miR-4666a-5p, hsa-miR-548h-5p, hsa-miR-1228-3p, hsa-miR-548w, hsa-miR-4253, hsa-miR-892b, hsa-miR-491-3p, hsa-miR-4463, hsa-miR-19a-3p, hsa-miR-634, hsa-miR-4686, hsa-miR-4252,
hsa-miR-5089-5p, hsa-miR-4726-3p, hsa-miR-6506-5p, hsa-miR-26b-5p, hsa-miR-548ae-5p, hsa-miR-619-5p, hsa-miR-559, hsa-miR-4421, hsa-miR-498-5p, hsa-miR-6875-3p, hsa-miR-2113, hsa-miR-124-3p, hsa-miR-548c-5p, hsa-miR-103a-2-5p, hsa-miR-6840-3p, hsa-miR-1255b-2-3p, hsa-miR-1202, hsa-miR-513b-5p, hsa-miR-548ak, hsa-miR-612, hsa-miR-5189-5p, hsa-miR-6764-5p, hsa-miR-5589-5p, hsa-miR-6814-5p, hsa-miR-3187-5p,
hsa-miR-365b-5p, hsa-miR-548d-5p, hsa-miR-101-3p, hsa-miR-4691-5p, hsa-miR-660-3p, hsa-miR-3692-5p, hsa-miR-1285-3p, hsa-miR-4291, hsa-miR-922, hsa-miR-1306-5p, hsa-miR-7111-3p, hsa-miR-1278, hsa-miR-548n, hsa-miR-539-3p, hsa-miR-338-3p, hsa-miR-548y, hsa-miR-190a-3p, hsa-miR-6778-3p, hsa-miR-5699-3p, hsa-miR-548au-5p, hsa-miR-8485, hsa-miR-548b-5p, hsa-let-7d-5p, hsa-miR-670-3p, hsa-miR-6757-3p,
hsa-miR-586, hsa-miR-1226-3p, hsa-miR-6862-5p, hsa-miR-5010-3p, hsa-miR-548j-5p, hsa-miR-3619-5p, hsa-miR-4731-5p, hsa-miR-4722-3p, hsa-miR-6074, hsa-miR-548i, hsa-miR-548ay-5p, hsa-miR-362-3p, hsa-miR-329-3p, hsa-miR-1976, hsa-miR-6855-3p, hsa-miR-5787, hsa-miR-1915-3p, hsa-miR-365a-5p, hsa-miR-6815-3p, hsa-miR-4499, hsa-miR-214-3p, hsa-miR-548ap-5p, hsa-miR-7151-3p, hsa-let-7f-2-3p, hsa-miR-448,
hsa-miR-19b-3p, hsa-miR-6807-5p, hsa-miR-877-3p
